Organism: Drosophila melanogaster
Source: Gene Ontology annotations
Aspect: biological process
Evidence codes: IBA biological aspect of ancestor; IMP mutant phenotype; ISS sequence or structural similarity

Genes annotated directly (1):
- Treh (Trehalase): involved in, IMP PMID:105719; IMP PMID:17159148; IMP PMID:27469628; IMP PMID:30918052; 4 more

GO term: trehalose catabolic process
The chemical reactions and pathways resulting in the breakdown of trehalose, a disaccharide that consists of two molecules of glucose and is isomeric with sucrose.
Identifier: GO:0005993
Synonyms: mycose catabolic process; mycose catabolism; mykose catabolic process; mykose catabolism; trehalose breakdown; trehalose catabolism
Parent terms: is a trehalose metabolic process; is a disaccharide catabolic process
